Organism: Homo sapiens
Source: Enrichr library Rare Diseases AutoRIF Gene Lists
Set type: genes associated with a disease
Resource: https://amp.pharm.mssm.edu/geneshot/

Genes (91):
- AAAS (aladin WD repeat nucleoporin)
- ADAM17 (ADAM metallopeptidase domain 17)
- AGA (aspartylglucosaminidase)
- AIP (AHR interacting HSP90 co-chaperone)
- ARG2 (arginase 2)
- BBC3 (BCL2 binding component 3)
- BCL2 (BCL2 apoptosis regulator)
- BID (BH3 interacting domain death agonist)
- BLM (BLM RecQ like helicase)
- BRCA1 (BRCA1 DNA repair associated)
- C2 (complement C2)
- C3 (complement C3)
- CA1 (carbonic anhydrase 1)
- CASP3 (caspase 3)
- CD28 (CD28 molecule)
- CD4 (CD4 molecule)
- CGA (glycoprotein hormones, alpha polypeptide)
- CHIA (chitinase acidic)
- CHMP2B (charged multivesicular body protein 2B)
- COL1A1 (collagen type I alpha 1 chain)
- COL3A1 (collagen type III alpha 1 chain)
- CSF3R (colony stimulating factor 3 receptor)
- CTRL (chymotrypsin like)
- CYP19A1 (cytochrome P450 family 19 subfamily A member 1)
- EGF (epidermal growth factor)
- F2 (coagulation factor II, thrombin)
- FGF21 (fibroblast growth factor 21)
- FH (fumarate hydratase)
- GAA (alpha glucosidase)
- GADD45A (growth arrest and DNA damage inducible alpha)
- GAPDH (glyceraldehyde-3-phosphate dehydrogenase)
- GH1 (growth hormone 1)
- GHR (growth hormone receptor)
- GHRH (growth hormone releasing hormone)
- GHRHR (growth hormone releasing hormone receptor)
- GHSR (growth hormone secretagogue receptor)
- HEBP1 (heme binding protein 1)
- HESX1 (HESX homeobox 1)
- ICAM1 (intercellular adhesion molecule 1)
- IGF1 (insulin like growth factor 1)
- IGF1R (insulin like growth factor 1 receptor)
- IGFALS (insulin like growth factor binding protein acid labile subunit)
- IGFBP2 (insulin like growth factor binding protein 2)
- IGFBP3 (insulin like growth factor binding protein 3)
- IGHD (immunoglobulin heavy constant delta)
- IRS1 (insulin receptor substrate 1)
- JAK2 (Janus kinase 2)
- KCNQ1 (potassium voltage-gated channel subfamily Q member 1)
- LDLR (low density lipoprotein receptor)
- LHX3 (LIM homeobox 3)
- MAF (MAF bZIP transcription factor)
- MAP3K3 (mitogen-activated protein kinase kinase kinase 3)
- MEN1 (menin 1)
- MTOR (mechanistic target of rapamycin kinase)
- NFE2L2 (NFE2 like bZIP transcription factor 2)
- PAH (phenylalanine hydroxylase)
- PALM (paralemmin)
- PAPPA2 (pappalysin 2)
- PCBP1 (poly(rC) binding protein 1)
- PCNA (proliferating cell nuclear antigen)
- PDGFB (platelet derived growth factor subunit B)
- PGD (phosphogluconate dehydrogenase)
- PITX2 (paired like homeodomain 2)
- POLE (DNA polymerase epsilon, catalytic subunit)
- POMC (proopiomelanocortin)
- POU1F1 (POU class 1 homeobox 1)
- POU5F1 (POU class 5 homeobox 1)
- PRKCA (protein kinase C alpha)
- PRL (prolactin)
- PROP1 (PROP paired-like homeobox 1)
- PTEN (phosphatase and tensin homolog)
- PTPN11 (protein tyrosine phosphatase non-receptor type 11)
- REN (renin)
- RHO (rhodopsin)
- RPLP0 (ribosomal protein lateral stalk subunit P0)
- RRAS (RAS related)
- SHBG (sex hormone binding globulin)
- SHOC2 (SHOC2 leucine rich repeat scaffold protein)
- SP1 (Sp1 transcription factor)
- SRI (sorcin)
- SRL (sarcalumenin)
- STAT1 (signal transducer and activator of transcription 1)
- STAT3 (signal transducer and activator of transcription 3)
- STAT5A (signal transducer and activator of transcription 5A)
- STAT5B (signal transducer and activator of transcription 5B)
- TCF3 (transcription factor 3)
- TG (thyroglobulin)
- TNF (tumor necrosis factor)
- TRH (thyrotropin releasing hormone)
- TXNIP (thioredoxin interacting protein)
- VGLL3 (vestigial like family member 3)

Set: Laron syndrome
